microRNA set: synaptic transmission, dopaminergic (GO:0001963)
Species: Rattus norvegicus
Database: miEAA, GO Annotations indirect mature

microRNAs (1):
- rno-let-7d-5p
